H3K4me1_embryonic fibroblast_mm9_1 (part 1 of 4)
Mus musculus (genes given as human orthologs), Harmonizome dataset ENCODE Histone Modification Site Profiles

Set type: histone modification site profile
Association: gene-histone modification site profile associations by modification of histone near gene in cell line
Measurement: histone DNA-binding by ChIP-seq

Genes (10905):
QRICH1, CDH10, AP3B1, CPSF2, SERPINB9, NOC4L, PRKAB1, SPAG8, GET3, DNAJB12, PSMD9, TLR4, FARS2, SLC6A6, ACAD9, TMBIM4, CMSS1, TCEA3, SRRM2, SLC26A6, LRRC8B, PLA2G4A, PDE3A, RAB8A, SCRN3,
RILPL2, TIGD4, PCBP3, GBP6, MTRES1, COX6B1, FADS3, ATG10, NAXE, B3GAT2, GJA4, GALNT10, HECTD3, SCARNA17, MC5R, TMEM167A, TAF4B, BLTP2, CFAP184, EFCAB8, HCCS, SSBP2, SLC6A1, CNOT2, CHMP7,
NCAPH2, ANKRD23, CBARP, TMTC2, MDGA2, ELMO1, MUC15, SRXN1, SNAPC3, IFNGR1, EXOC7, FBXO44, MATR3, LAMA5, DPM2, MIER1, NEK9, ARPC1A, MICAL2, CETN3, OPA3, STAC, SRP9, PLEKHM2, AUP1,
LRMDA, LRRTM3, HOXC8, GPR12, ATP13A1, RAB39A, IFT81, GABBR1, GALNT18, ADAM8, GORAB, SNORD95, MIEF1, NDRG1, GTF3C2, OTUD3, CTIF, KYNU, DROSHA, GBP2, RAB8B, KHDRBS1, ARHGEF4, FRS3, MAP1LC3A,
NDUFB4, NEURL2, BGN, SRD5A3, DNAAF4, ASB1, IQGAP3, ARL14EPL, RPS29, POLR2C, SPATA18, LRP2, CYP2S1, PAPSS1, PIK3AP1, EZH1, NKX6-1, NUTF2, DND1, FGFBP3, CIAO2A, CREB3L1, GPR162, DDX51, MFGE8,
DNM1, SPDYA, FURIN, ACYP1, PTOV1, RNF217, SPOUT1, FECH, PPP3CC, CCDC87, CPPED1, TLX1, LARP6, DMXL1, MRPL45, P4HA3, SGSM2, POU3F4, SLC5A3, CFAP43, STRN, ASPRV1, SQOR, DPYSL5, CYB561D1,
HSPA12B, NIPSNAP3B, SRSF5, B3GALT4, SUCLG1, ARV1, RDH12, CLCA1, NIBAN1, CYP20A1, PIMREG, B4GALNT3, STK24, BEND5, NAT9, SLC33A2, HYPK, PRPF6, MAGOH, MMP16, ATP5F1C, SLC46A3, EEF1AKMT3, NAPB, CCDC158,
MTCL2, PKIA, TMOD2, RHPN1, DTX3, PPP1R1B, TIMM44, GTF2E2, TNNT1, SUMF2, HEYL, ANKS3, SLC35B1, HEBP1, RIOK1, MIDEAS, DDX42, COPB1, MAP6D1, PRR18, CALCRL, EXO1, SLC31A2, SWSAP1, CALU,
RSL1D1, KNSTRN, AGPAT3, HOXC12, NMNAT1, MOGAT2, PPM1J, SPCS3, RFX8, PPP1R2, GTPBP1, IDUA, BYSL, NT5DC3, FBXO15, MXD1, RSBN1L, MLYCD, GOLM1, PCNP, GNG7, CCIN, HIF1A, EIF4H, HOXB3,
AAMP, TMEM150C, BAIAP2, FTH1, TAFA4, HECW1, AURKA, GBGT1, CCDC80, ECHDC3, CABLES1, C19orf81, GRK3, ASCC1, EIF2B4, IFT88, FOSL1, NCKAP5L, SF3B6, KLHL12, ELMO2, RAB11FIP2, PPM1M, KCNB1, GNG2,
OXSM, KIRREL3, PRR32, LRRC38, FBXO39, LYL1, DNAJC5B, SFXN4, PTH2R, LECT2, ATP2C2, GNG13, OSBPL9, ALDH2, IGSF10, GDA, FAM171A1, FLRT2, SLC9A8, PPT2, BRPF3, MRPL16, OSBPL3, EPS8L2, POP1,
TMIE, RNF26, ENO1, POLR1B, KLHDC7A, PPP2CA, SRSF6, APPL1, SIDT2, SURF4, CDKN1A, MAST2, DRG1, GGCT, C2orf72, ASB6, GDF15, CD2BP2, C1QL3, CCDC28A, PTPRN2, FHL2, CLUH, NSUN5, MYCBP2,
BRD9, PAWR, FADS1, METTL24, HSPA9, MRTO4, CEMIP2, TM9SF4, TIAL1, PLEKHA2, TMCC3, SLC25A11, RLN3, LMO7, POLR3G, RFX2, RARB, AP1AR, GTF2H5, SLF1, IL3, CILP2, SIRT7, RAPGEFL1, FBXO42,
POLR2B, AJUBA, PALS1, MIRLET7E, SCAF4, FNDC4, MAMDC2, SLC6A7, TIMP4, CAND2, DENND4B, BARX1, DNAJC14, ACP7, LOC100129924, GK5, YJU2B, ACY1, TMEM150A, GATA4, SP5, AP3S2, AGPAT1, SNX33, EIF1AD,
RIPPLY3, PPARG, ATP1A1, AKIP1, CALY, GNG3, EPAS1, CFDP1, MIR670, GNG12, PPM1E, RPS27, LPAR1, ADORA2A, FADS2, EZR, SCN4A, HAP1, ADISSP, DYNLT1, PRDM9, RIF1, SNRNP35, BID, EFHD2,
SS18, LIMCH1, POP7, TERF2, DCAF10, NAT8, C2CD4A, TMEM131, LRPPRC, FUCA2, NLRP6, PPM1F, H4C8, POLR3K, NUDCD2, C9orf152, PIGA, TNFSF8, LRRC8D, PDLIM2, NCAM1, NPBWR1, TMEM120A, FES, COMP,
SNORA21, ANKRD34B, RUFY3, CCDC184, PPP3CA, SCYL2, KLHL5, CDKL2, KATNIP, ADCY8, C9orf40, LOC646862, STXBP6, LNPK, CDK18, LRRC2, ROM1, NDST1, C1QTNF7, MYO10, RTKN, RAB3B, HAPSTR1, SLC18B1, HACD1,
C20orf173, GHITM, MYCT1, ELK3, GLIPR2, STAMBP, CDCA8, CTDNEP1, RGS4, BEGAIN, STXBP2, DNAJC16, SNRNP25, CCNH, SLC45A4, IL7, MGST1, SERPIND1, PIGW, PIP5K1C, AGO4, DHX35, DCUN1D2, LARS2, DOK6,
LSM4, TGFB3, SLC26A10P, POGLUT3, CHST8, SLC2A13, SCARF2, GMPPB, SLC25A34, TMEM119, MPZL2, PKD2, ATG9B, NFKBIB, CITED4, OMD, G2E3, ATL3, MIR18A, PTPN5, C16orf95, TACC3, CEP70, ARSI, PPFIA2,
P2RX7, KRT18, GRIP1, CD151, MSH2, SERTAD4, MYPOP, NDP, SNORD35B, ASCL1, RORB, DRC9, COG5, SPX, RCC2, TMEM143, SEC24B, ODF2L, PARP2, PSMD6, PSMB7, ABHD15, SMG9, DMTN, MICAL3,
DEPP1, FAM174B, PSPH, DNAL4, NRON, SET, CHRM4, POLL, MTMR4, CAMK2G, ACOT8, LIN9, DGKB, CREG1, SDHA, FSBP, CDK20, PRDM5, A4GALT, ACP1, DTX3L, ROBO3, TBC1D30, SSRP1, SYNC,
FBXL15, RAB21, SLC12A3, TFCP2, ICOS, MFAP2, GFPT1, SRMS, ATG101, SLC2A1, PHYKPL, LETM1, ARMH3, NDUFS7, MNX1, TIMM8B, CHRNA5, TAF15, CHKB, KAT8, NUDC, CCND2, ACHE, RABL6, HMCN1,
IL11, CHPF, PGD, PRDM6, DUSP9, GPR83, PMF1, PSME2, IFITM2, C2, NECTIN1, LRRC14, CHTOP, CACNB4, MRM3, TAGLN2, BAG1, ING5, GUCY1A1, TMEM91, BACE2, DBR1, PKDREJ, SOWAHA, SNORD32A,
DERA, RFX3, LLPH, SURF6, PADI3, FOXA1, MORN4, TAOK3, ARHGEF17, CFAP69, ITM2A, STEAP1, GALNT15, DCPS, SH3GLB1, CD40, THSD1, C6orf47, SNRPF, FEN1, PRKX, HLA-E, FLVCR1, IRF2BP2, PC,
SCARNA2, NRG4, DCN, PARK7, TMEM164, AQP11, C2orf68, ATXN1L, SMG5, SETD1A, BST2, SCARNA13, IQSEC2, TOP6BL, LGALS7, CBFB, SLC40A1, MUC13, GPM6A, GPA33, CADM4, ADGB, PIGM, PEX11G, AGTR1,
DOCK7, RELN, SLC30A6, CACNA1E, AGAP1, BNC2, RPL13, PBX2, FARSB, PLEKHF1, ARHGEF25, SEPTIN4, COQ6, POMT2, APC2, COG7, FAM110A, TMEM40, GRTP1, BMERB1, NDRG4, PIP5K1A, C17orf107, CLEC16A, TAFA3,
HIGD1A, MTG1, MAP4, SGPP2, SIX6, APOF, IRS1, TMEM114, DPYSL4, IKBKB, HOXB5, SPAG7, JARID2, PTPRT, C19orf47, EN2, RECK, ALG11, MYDGF, PRPF38B, SEC23IP, MED10, QARS, RAB4A, CALHM5,
PPP6R2, MYOM2, TMEM45A, NUCB2, KRTCAP2, DUS2, MAP4K1, MTBP, CHST10, CD320, MIR3065, NXPE3, PRTN3, RBM47, PARP9, CCL17, FBXO22, AGO3, IL36R, TBCEL, CEP19, RPL8, PAK1, EXOSC5, TEDC1,
SRP68, CYSRT1, CXCR5, CXCL12, ACADM, PHF1, ATPAF1, SLC44A3, LMAN2, ARMC7, DPAGT1, MINK1, FXYD7, CD5, PCSK1, COL19A1, GTPBP8, HSDL1, MRFAP1, NEO1, GNAO1, GPR35, RTBDN, ADCYAP1, LRFN1,
HIPK2, COL6A2, ECT2L, SNAP25, RAD51AP2, MFSD2B, IGFBP2, SNTA1, CELF4, RPAP1, PSRC1, CAPN1, CSE1L, PLA2G15, DPH1, ATG9A, ING2, FAM76A, GPC2, DRD4, MIR10B, RGS12, ARL6IP4, METRNL, MFN1,
ACBD7, HMOX2, CALHM1, PSAPL1, PDE6D, HIGD2A, DNAJC18, LPGAT1, MGST2, PNPT1, PRRT2, PPP1R26, RASSF7, EVI2B, COLGALT2, TMEM154, RND1, PAFAH2, EGR2, SPCS1, CFAP300, LGI3, PFKL, FBXL22, RUNX1,
ALKBH5, NINJ1, BICRA, CCNI, SPSB2, SNRNP48, INKA2, SHISAL2A, ST3GAL4, FBXL13, NOP9, LIMA1, MATN1, COQ5, ADARB1, RND2, SNORA33, TNFSF11, CREB3, RTN4, RIPOR2, RNF43, MATN3, GLYAT, TNS3,
SNORA7A, SNORA68, RBM45, MORF4L1, PCGF2, RBBP6, PLEKHG6, ATG4B, HPCAL4, DDIT3, RARS2, RABEP2, POGLUT1, P2RX5, CCDC8, GAN, BATF, NATD1, HTRA3, TMTC4, PXMP2, ARFGAP3, CMTM7, EDC4, RPF1,
SETDB2, GSX2, GSTA2, SIAH1, SUSD3, SLC25A1, THY1, AIF1, IFT46, NOTO, H1-8, TEPSIN, PLPPR5, CIAO1, SLC35A2, IGF1, LAMTOR4, GFRA1, CDSN, P4HTM, MRPS9, CASKIN1, ATMIN, ESAM, CMKLR1,
TET3, TGM1, PTPRN, MIR762, REL, SYT9, NFATC4, OGFOD3, DUSP8, KCNMA1, FNDC3B, ITM2B, RHOT2, GAK, SDK1, HEATR1, BRCA1, LEMD1, DDHD1, RTP4, NUDT7, PANK3, C1QTNF6, CSTB, TINF2,
NKAPD1, F2RL1, NUDCD3, FZD5, CDK5RAP2, EMB, ARHGDIB, PCTP, CD93, C1QL2, SLC68A1, GRAMD2B, FUCA1, RTP1, MTFMT, NME3, TMEM181, SLC30A2, FIBP, GPN3, MYD88, TBK1, PRKAR2B, DTYMK, PFN2,
LMO4, DZIP1, FAIM2, DTX1, SGCE, ANKRD52, C10orf71, HERC4, SEMA6B, ATXN7, CCDC97, HAPLN1, PRXL2A, CCDC136, SYT8, RPL27, GARIN1B, LGR6, MIR449B, G3BP1, FAM204A, EGR4, CAB39L, LRRK2, PRDM4,
GPC4, NAA40, FAM227A, RBIS, KLHL20, LGALS12, E4F1, TNRC6B, HS3ST3A1, P2RY2, PPDPF, CLYBL, KLK10, ANAPC1, FAM219A, IRAK2, FMO6P, SPG11, ADRB3, CCDC138, FZR1, HS1BP3, MRPL11, CYP51A1, TMED10,
AQP8, TEF, SNORD17, FOXN1, TMPRSS13, KCNT2, HAND1, ARAP1, SVOP, GALE, MKI67, PLK3, NLK, CLDN22, RAPGEF2, CYRIA, RBPJL, KYAT3, JPH3, CORO1C, COMMD4, MDFI, HOXA11-AS, GBX2, HOXA13,
PCBP1, COL9A3, PI4K2B, PSORS1C2, NDNF, SHROOM1, CDC5L, SFXN2, EFHD1, PDF, SMARCAD1, OTULINL, ADCY4, LBR, GSTK1, FNDC5, RINT1, MAP3K6, DENND2B, PRPF4, CENPE, CIDEB, STARD13, DOLK, S100B,
MYH9, CASP9, SH3BGR, ASIC3, EMP2, KIF9, SNAI2, RGS5, PDXDC1, LBH, CLCA2, PLTP, COX7B, PROKR1, PTRH1, GALNT11, KDM8, TMEM9, SHISA6, HTR1F, POU4F1, GAS2L3, PRKAA2, CACNA1G, ACY3,
CALCA, ACOX3, CCDC68, ESX1, PSMB4, PSMD1, JAZF1, ISY1, SIK3, RPL10, NLRX1, EFHC1, EPHA5, MED25, SLC28A1, CEP57L1, FZD2, DENR, GPR179, KLHL17, TECPR1, INTS3, PRKAG2, RGMA, NCK1,
PHC2, MFAP4, BAALC, ECM2, MIR330, ALG14, NDUFB3, GAREM1, SNORA28, CWH43, PRR9, SRFBP1, SGF29, SLC35E4, MORN1, PRNP, F2R, PYGB, RPS2, CACUL1, MBD3, CMTM3, NHLRC1, P2RY14, NKX2-2,
H1-5, ERBIN, PLEKHA5, ANGEL1, AKAP6, B4GALNT1, FERD3L, CCZ1, PTPRG, PAQR9, DUSP12, DFFA, TCEA2, TMEM121, HMGCR, AKAP5, SLC38A12, LRRC17, GRPEL1, SLC1A5, FKBP1B, SYT5, LGMN, PITX3, MRE11,
ADAMTSL5, PSAT1, CSRNP1, B4GALNT2, HHIP, SBNO1, ELOVL6, HRH3, BHLHA15, SUGT1, CNTN4, ARMCX3, MRPS2, EFR3A, RGS8, C12orf57, CLEC18A, ITGAV, TNFRSF4, KASH5, CLDN23, APOA2, POMGNT2, MAPT, MBOAT2,
RSL24D1, CENPH, KICS2, NSG1, ITGA2, NT5M, TGFBR3, KIAA0232, CDCA4, RABL2A, MIR675, HTRA4, KAT7, RNPEPL1, GGT7, FADD, NDUFA9, NPR2, S100A7A, SURF1, ANKRD9, DDIT4L, DDX39B, COX19, GTF2H3,
LRRC63, RNF141, MAPK14, IL18RAP, RNF40, ABCA1, SLITRK5, SEPTIN11, BAG2, MADD, SRP14, PRSS12, RNASEK, LRIG3, CHRNA3, CA13, TACO1, OOEP, KCNN3, CAD, ANK3, CDHR1, RNF122, LACC1, ATPAF2,
SLC16A7, MBP, KIN, C1QTNF3, RGCC, CYCS, BIK, TMED3, STING1, PER2, CRYZ, HMGB3, ADHFE1, GMPS, PLAUR, JSRP1, JMJD4, STK33, MARVELD1, FDX1, ACADSB, MTA3, NXT1, SFMBT1, CCDC47,
STK3, LRRC32, PAX6, PARG, SBK3, PNMA2, PRSS36, MBNL2, MYO3B, DNAAF1, EIF2B3, TAF10, ORMDL2, ITPR1, PACS1, MB21D2, GLIS1, TCF7, ENO2, FOXF2, DHFR, BCDIN3D, TMEM68, MEGF6, MARCKSL1,
MTHFD2, PRPF8, TAF1D, NMUR1, POLD4, RUVBL2, SCARA3, FAM114A1, ENGASE, MR1, SNX7, PRKRA, NET1, CHP1, LSP1, PTPRK, SV2C, PKP3, NFX1, MFAP1, RPS6KB2, ALDOC, ERF, MAPK10, SUN1,
BIN1, PCNX4, ZFTA, RPL17, CREBBP, CHFR, BAG3, NHERF2, TAMALIN, ADSL, ECI2, AP3M2, PARS2, FAM167A, RPP25L, MIR130A, AGGF1, PROCA1, MYSM1, EHD1, DCLRE1C, KIF23, SPCS2, TAPBP, ENPP1,
COMMD3, ARFRP1, NFASC, FXN, BAHCC1, CTNNAL1, BMP7, SYTL2, ABHD5, OPRD1, EBF1, DNAJC21, QRFPR, DOCK5, SRP19, SMPD3, EXOC8, ACO2, NUDT22, LMO1, NADK2, GPR132, ODF1, FCSK, ACOT2,
SCUBE3, RNASEH2A, ORM1, CTNNBL1, HAX1, MYZAP, AGPAT5, DDX24, CDK2, CCDC124, NRG2, ARID3C, MUL1, ARVCF, SCN1B, ALOX15, RGL2, FRMD5, ATOSB, LAMC1, SHFL, PRKAR1B, HAUS8, ERBB2, KIF11,
AKAP13, NPEPL1, HTT, DOK2, LRRC73, DEPDC5, SOX2, KRAS, FAM8A1, ARRB1, SPRYD3, SCRT1, MEX3D, GATA6, B3GLCT, ARL9, HLA-A, LGALS3BP, ADH7, POU3F3, LRRC14B, DNAAF19, NOSTRIN, KYAT1, RNMT,
FGF1, FGFR1OP2, MAFA, AMPH, AEBP1, MAP2K6, DDN, FNDC1, OIP5, EIF4E, MDC1, MIR106B, KRCC1, NAV1, MOCS3, SELENOP, FBXO33, PRRT4, MON1B, SNORD96A, ARC, PARL, RASSF3, MTMR10, CLN5,
DYNC1LI1, ADAM3A, RAB1A, CDKN3, KCNMB1, ITPKA, RANBP2, NECAB1, PCGF3, EID2, GREM2, TEX10, EXOC3L4, DUSP22, ARHGAP44, POLR2F, RALGDS, CSDC2, AOX1, OLFML2A, MIR17HG, PHLDA2, PPIA, ARHGAP18, CHRAC1,
RHOA, GPR3, FKBP5, FMNL2, PPP4R1, BTG3, CBR1, PI4K2A, TNNI3, AARSD1, DEPDC1B, COX4I2, MDP1, NEK8, COX7A2, KRTAP3-2, TAOK2, RNPEP, NUP50, PREX2, PELO, SYNM, GFI1, ST6GALNAC5, DCTPP1,
TMEM247, ANLN, NEDD1, SMYD4, MPHOSPH9, KIAA0586, ANO4, PYCR3, PRKD2, C7orf25, DGKI, ICAM5, MTOR, THUMPD3, PIEZO1, AP3S1, ALDH4A1, BCS1L, SLC16A2, BTD, DOLPP1, QRFP, TMEM63C, TEN1, ANGPTL7,
HPRT1, H3C2, CRNKL1, HPDL, MAFG, ETFBKMT, TMX1, HBEGF, CCDC167, NDRG3, EIF3M, GTPBP6, MXD3, EGFLAM, BICC1, COXFA4L2, LRRTM1, THNSL1, IPO8, LRRC56, NUBP2, ISX, ITPKC, DDX6, FMN2,
RGS10, MLLT10, ATF4, FSD1, SNUPN, OSCAR, GJD3, PLEKHA6, TLL1, BCAP29, NTN3, MYO16, SVEP1, FKBP7, C8G, IPO5, SLC25A29, SLC12A6, GMEB2, NDUFV2, CAPN12, PHC3, TADA3, STK39, ARHGEF12,
AVPI1, ACP5, LRRC45, SCO1, CLVS2, PPP1R7, RCL1, HS3ST6, FOXC2, NSFL1C, GCNT2, FBXW9, PSMG2, SOWAHD, SLC12A8, EIF2B1, DENND6B, TMEM200A, CRISPLD1, BAMBI, ACACA, SPSB1, CCDC81, PDS5B, CCNL1,
OSBPL6, EXOC1, H2BP2, MSRB3, STPG2, ETV2, CHD5, MIR493, TMEM134, TMEM230, DLGAP5, LEFTY1, ATL1, COX14, PHKG1, AKAP7, IZUMO1R, KGD4, TNFAIP8, SEPTIN6, CARNS1, PCNX1, PSME3IP1, PRSS21, PPIH,
RASGEF1C, SEC14L1, SH3RF1, SLC15A4, POPDC3, SLC26A4, GLTPD2, NHLRC2, SLC22A15, GCDH, PLPPR1, GNB4, CFAP20DC, ALG8, ALG5, ING4, FNTB, ADRA1D, KPNA6, RBMS2, R3HCC1L, ENPEP, PURB, STAC2, BTBD7,
SELENOM, RAB33A, NFAT5, CRYAB, PSMD14, EPHB2, CRYBG1, ARL2BP, KCNC4, COL5A1, DOCK10, SOBP, KIF3C, SLC9D1, CEP44, STARD10, PIK3R1, DLST, CYSTM1, OARD1, TIMM22, GNAQ, SPRTN, CA2, GFPT2,
TGFA, RMC1, GBP7, MRRF, SPMAP1, DLL4, BRMS1, DCUN1D1, TMEM243, RNF34, BLOC1S1, MIR196B, SCYL3, EMC4, KDM6B, GBA1, SNX30, SLC66A3, MLF2, EXOSC2, KAT2B, CAMSAP3, CYB5A, SPIDR, GBF1,
PTK2B, SLC6A4, KCNG2, H3C11, FBXO30, FBXL2, TIMM13, MIMS1, ATP6AP1, DUSP26, EREG, SLC25A48, SPOCK1, MDGA1, SMARCA5, MIEN1, SH3RF2, MC1R, MX2, HDHD2, ATP5PD, FGF11, LCA5L, GRIK2, ADAMTS12,
TCOF1, MRPS16, BLVRB, SERF1A, GTF2IRD2, MIER2, ANKRD53, MED21, SNORA52, KCNA6, IGF2R, GNL2, PGM2, CCDC174, PRKCE, HOPX, SYT1, EIF3G, ACTR5, ALPL, CERS6, DENND5A, HSP90AB1, RPSA, SRP72,
ANKRD54, ALKAL1, ACE, MRPL38, VSIR, FRAS1, NEIL2, REEP1, RAB11FIP4, ELAVL3, KCNK10, KIF1C, C3orf52, MIR130B, LONP1, MTRR, NEBL, NUDT3, NCALD, ITPR2, DSG2, EEF1A1, MGLL, FBXW10, SENP8,
RAB23, CCDC28B, GHDC, SMPD2, SOX1, SLC71A1, HSD17B12, ISLR, FAM181B, PPP1R13L, NDUFC2, CYRIB, NAB2, CDH17, COX11, IGF2BP1, PPP2CB, RFESD, DLX3, ATXN7L2, ADSS1, NPAS2, TESC, CFAP418, PPP1R3C,
PTPRCAP, ELOVL3, STON1, DZIP1L, CSF3, KCNMB4, MIR141, PLEKHM3, CRYGS, RAB5B, TMEM167B, PLBD1, NDUFAF8, JPT2, ABCA5, PPA1, SNORD57, TDP2, KMT2B, PDE8A, ENTPD2, TMCC1, HSPA5, ALOXE3, GRID2,
DHX37, LBX1, STX2, MAP7, FBXO5, AIG1, TNFSF4, DR1, C9orf72, PTPRS, STON2, CSNK1E, ELN, SPATA32, AIMP1, GAL, INA, CHST1, KLHL34, ECRG4, CCDC34, ABCA12, PARD6G, AQP3, NKD1,
NECAB3, CRYBB3, HIC1, NOG, HEY1, RUNX3, HECW2, FKBP3, STMN1, SHOX2, PM20D2, NAA20, COMMD8, GOLGA4, C6orf120, EFNA1, TMEM278, PTPRVP, MRPL42, TFCP2L1, MARCHF6, MELTF, SCAF1, NAGPA, MRPL48,
PANK1, SEC63, RPS6KA5, FYB2, MARS2, GPNMB, NOC3L, MIR148A, PLPP2, FGD4, NYNRIN, KIF5B, RTKN2, AQP1, EDARADD, DHX34, NAB1, TEAD2, MAN2A1, TIGAR, TMEM74, RSPO1, TNFSF18, RIMOC1, RRAGD,
KLHL3, PIP4K2B, PREB, ARTN, TMEM70, ENPP2, RWDD2A, DANCR, HYCC2, SNRPC, LRRCC1, PLEKHB1, PHYHIP, LOC728392, SLX1B, EDRF1, TMEM215, CLOCK, MMP2, COMTD1, FAM174C, TMED1, SCO2, LRRC75A, LTBR,
FHL3, FAAH, NDRG2, PHOSPHO1, SUCO, LAMA3, SCUBE1, MICOS13, HOXB13, EPB41L5, COQ3, AKTIP, TMEM63B, HES6, SMURF1, FKBP4, MRPL55, BOD1, GASK1B, ART4, EIF4G1, MYL6B, C3orf18, ATP6V1F, NDUFAF7,
GSX1, VPS26C, MIR150, GABARAPL2, NFATC2IP, CEP68, CD274, THPO, MIAT, DUT, MAN1B1, IGFBP5, ITPR3, INSC, PPP1R13B, SORL1, PPT1, C1QTNF12, FOXN4, FLNB, NCOR2, ATL2, NCOA3, RSPH14, SLC29A2,
SEPTIN8, RMDN3, RANBP9, PARD3B, GSTT1, ATP6V1C2, TIRAP, ESYT2, RXRB, ERCC8, KCNK13, LRRIQ1, BCAN, SLC31A1, PSMA4, RREB1, S1PR1, TATDN2, ERN1, KCNC3, HSF1, IDNK, SNAP91, LPIN2, CCN2,
APEX1, GAB3, ALG13, C6orf136, TIGIT, STK35, CYS1, HRAS, POMP, DIP2C, POLR3D, RAB13, SYN3, RANGAP1, CCNYL1, SCG5, REEP2, CRACR2B, ATRN, AKAIN1, SGMS2, KHDC4, DIAPH3, PCSK9, POLE2,
HOXA11, RTRAF, TMBIM6, RNF121, RAB3A, H3C3, L3HYPDH, MIF4GD, MIR200C, MAP3K13, PRKDC, TAC1, TLCD2, ABCC3, ARK2C, RBAK, MANSC4, MPP3, RAB43, MMP11, CYP2F1, PPP1R8, FREM2, NRG1, COMMD6,
SACM1L, NAGLU, IGSF8, CDKN2A, HOGA1, GLRX3, BICD1, FA2H, NIPA2, CDK15, ATXN7L1, FLII, COPS8, SNORD4A, GRHL2, PI15, LZTS3, PACRGL, KALRN, SAMD1, SARNP, BORCS8, PGPEP1L, PCF11, LAMA4,
FANCM, ACADVL, KDM1A, LPAR3, LRP8, FLT3LG, APLN, MITD1, SNX24, RNF167, LPXN, DUS1L, RIDA, HOXC10, MED13, NUDT14, PLAAT5, IMPDH2, ZSWIM9, PLBD2, PLXNA2, RMI2, DCBLD1, LIPH, FSCN2,
RNF145, DES, ANKRD1, MUTYH, RCBTB2, AFG3L1P, DECR2, ANAPC13, CMTR2, NRAP, AGA, MEGF8, RYR1, CHD7, SLC39A10, TLN2, CNTF, MAGI2, BFSP1, SMAD3, ALDH1L2, ACTR1A, CXCR2, STMND1, BEST3,
COPZ2, CCAR2, SKIC2, NGEF, OVOL2, FAM111A, MAF, GLMP, NDUFS3, HAT1, NR3C2, ERO1A, POLDIP3, CPNE7, CCDC86, EFCAB12, DOC2B, TMEM179, ANKRD13B, RAD54B, LRSAM1, PSMA3, PPP1R15A, CBX7, RPL31,
SOCS2, TMEM125, THYN1, ITPRIP, DBF4, SLC44A1, LGALS1, PATZ1, MMP10, BAHD1, PLXNC1, CAND1, SYT3, CHCHD10, ALDH18A1, HIRIP3, SUGCT, ANKRD13D, GCKR, SFT2D3, RHBDD3, COG4, NSUN7, OLFM2, SENP2,
SHC3, TMEM108, DNAJB5, TNNI2, SETD7, RTCA, HDAC3, CHST3, CRHBP, ANKH, NSMCE4A, OTUD1, PRKCB, BMP8A, TLK1, PCMT1, NADK, SPDL1, ABHD13, TMEM63A, LYPD6B, FOXB2, RPLP1, HSD17B4, STMN2,
CACNG8, GRK2, MIR17, FBXL8, LPAR2, PITPNM1, SLC25A33, MAP2K4, BTG2, EI24, CCT7, THEM4, MYBPHL, SLC19A2, GEMIN5, TNFAIP3, MESP1, SHF, POLB, PALD1, SLC35F2, PSMB3, DSTYK, INPP5D, DCTN4,
ACVR1C, NUDT9, REX1BD, PITRM1, RYR2, CXADR, LHX2, GPC1, RSRC1, PSMG1, MICAL1, SLC25A45, CSF1, LY9, TMEM139, KCNH3, MIR106A, CENPP, TALDO1, MATN2, EPHX4, PLOD1, FTSJ3, TMEM59, TBC1D22A,
EIF4EBP1, CXXC5, CRYBG3, LONRF1, PEX26, SKP1, DIRAS2, RWDD3, HOXC13, RASGEF1A, ARG2, ABLIM2, ST6GAL1, PLD3, DIABLO, CCBE1, CCDC77, RTN2, CBX4, ADRA2A, MLLT6, LYZ, LMOD3, BCOR, STX16,
GDI2, ATP5ME, RPS6KA2, AXL, DNAJC8, PARN, HAS2-AS1, TBL2, CBX8, PLEKHH2, SNORD33, INPP5K, GATA2, GTF3C1, SNORD1C, BCL2L2, AMER1, PDE11A, PHLPP2, ING3, EVC2, CSPP1, LTC4S, SNORA17A, RPL23,
PPM1D, GAS2, SLC1A1, SLC38A6, C10orf88, FARP2, COA3, SLC35F3, ERCC4, SPECC1L, SNHG12, GPRC5C, RRM2B, ELL3, PMFBP1, PCSK6, TCTN3, TGIF2, NPC2, PTP4A2, MAPRE2, ATIC, FANCC, RBM27, MAPK3,
MAP2K7, PLD5, ARL8A, MKX, AREL1, CEP295, LRP11, DCTN6, BRD1, SMIM1, CDH11, FAM217B, ATG5, AJAP1, NFE2, TMBIM1, KCNS1, LAMA1, CRTAC1, CFAP53, MPV17, INSL6, CORO7, CHUK, MRPS22,
GABRA2, SEMA4D, FBXL9P, S1PR5, MAN2B2, FUOM, SYT6, CAMK2N1, PEX14, MYRF, MFHAS1, JMJD8, DKK1, TBCB, NABP1, DSCAM, C1orf115, PCMTD1, ATP9B, GGTA1P, SKI, NQO2, RBM12B, CFAP119, CEP135,
LZTR1, CERK, IL18, MIR192, ASIP, SDHAF1, SARM1, MRM1, CDK10, POM121L2, RELL1, MRPS11, RDH14, ABHD11, LNPEP, RBM48, TMEM203, GPAA1, PCMTD2, DHX15, GPATCH11, DDX21, BRMS1L, PHF7, ZNRD2,
MED12, LY96, SLC1A6, ALG2, SLC25A15, ARID1A, CASP3, APPL2, IGSF6, NR1H4, LMBRD1, ALG10B, IQGAP2, S100A3, SNORA44, MFNG, PPM1L, TAF5L, FABP5, GPR156, SMAD9, CCDC22, NUAK2, CLCA4, PRPH,
CCDC120, FOXD1, ARNT2, NME4, RBM8A, POR, CCDC85C, KLF1, KBTBD4, FRMPD1, COX10, TMEM67, INO80B, COQ2, ABCD3, HMGB2, LIG3, CAPN6, HIF1AN, CMTR1, LUC7L2, IFT27, TEX26, PLEKHG3, ERCC3,
FOXQ1, RPL26, CEP85L, HPN, BAK1, OAZ2, RHEBL1, RPL35A, PFKFB3, IFFO1, IMPA1, GPHA2, SUZ12, CLEC1A, PRAM1, SPTA1, IFNAR1, GALM, SNORD35A, HILPDA, HAGH, CP, MAPK15, SERGEF, MUSK,
CHAT, METTL23, ANXA13, GPKOW, NIPAL1, LENG8, ADRA2B, PPIL6, ANXA5, EFEMP2, GSK3A, NAE1, POLR3B, FLYWCH1, CAVIN3, CCDC9, TMEM176A, PIGO, POLI, NELFCD, CDH24, MIR433, CTH, CAT, SETD4,
PITPNB, GTPBP3, FAM89B, DHX36, SNCG, ADGRA1, CD302, SAMD5, MIPOL1, GNL3L, KIF3A, KAZN, CCM2, PTGES, SCN5A, SLC25A16, MEGF9, BST1, PSMG4, SLC15A1, NCOA4, SNORD69, DYRK2, APBB3, ISCA2,
LRRC15, BEST2, C3orf80, CSN3, SIGLEC10, MDFIC, LGR4, PUS1, IP6K2, PURG, TAOK1, LIPG, SHISA5, CLN8, RBM18, PTPN18, S100A4, MAFF, DLGAP1, ITGB4, MAPKBP1, RINL, DAPK2, TERB1, MINPP1,
DNAJC22, PYCR1, PYROXD2, FERRY3, TCEAL6, ARMC10, CABP1, PDE8B, TFAP2A, ARL4D, PROSER2, BSDC1, CTU1, STOX1, COXFA4, RRP15, SELE, IFT122, COL9A2, SLC25A39, TCEAL5, ARFGAP2, OLA1, GGT6, MBLAC1,
DPP8, JPX, PPARGC1B, SLC27A6, EPHA2, KLHL26, CFL1, SESN2, FBXO45, IL3RA, STRN4, CDC6, SMCHD1, FRY, CACYBP, ANKRD17, LY6G6C, CAPRIN2, STK11, CRIP1, RPGRIP1L, LRIG2, L3MBTL2, MIRLET7I, CASD1,
KRT12, KDM5A, STOML2, TEKTL1, CNN2, ABCC8, FCGRT, TIMM23, FILIP1, ATP8B1, EPHX1, SLC25A44, ISOC2, IGFBP6, PGK1, PIR, CCDC181, HMGN3, DISP2, LRFN3, SHISA9, TMTC3, MRPL51, IL15, TANC2,
ODC1, ENDOD1, RRP7A, SLC13A4, TMEM80, AGTRAP, FOXE1, ADCY2, MEGF11, CDK5R1, PIK3CB, FJX1, SNORD12, KRTAP1-5, SLC35A3, C17orf58, PIK3R4, CORO2B, DMP1, MCCC2, LRRC52, RTN4R, MAP2K1, GADD45B, DUSP28,
COMMD5, PROSER1, P3H1, LAMB1, GRID1, PSMB1, PAQR3, TMEM209, SNORA16A, HPCAL1, FERMT2, ERGIC3, DCUN1D3, POLD1, TAF6L, LHX9, RAB6A, TMEM33, TMEM163, RAB14, EGR3, FGFRL1, TMEM250, FOXRED2, GNB2,
MED27, MSRB2, NTNG1, TM7SF3, CDH22, PLK5, RNF215, GJC2, L1TD1, TMX2, DOK7, PIK3C2A, CACNA1S, SLC39A9, NOL8, MAP3K14, SGPL1, MRPL13, LDLRAD3, SNX15, SH3BP5, C19orf53, RITA1, NIT1, PTMA,
DYNC1H1, ALPK1, SLC25A28, IWS1, SMARCD2, TMSB4X, SIAH2, BTBD17, COMT, SLC52A3, HCRT, TEAD4, SMIM11, CACNB2, TMEM86A, D2HGDH, ITGB2, ESRRA, RCE1, ITSN2, MAGOHB, BRF2, FOXP1, NUDT8, ANAPC15,
RAP1GDS1, MTRFR, SCN9A, THEM6, ICAM1, H2BC27P, ADAM23, CCP110, CPA4, SNORD49A, DHX32, BAZ2A, FAM222A, ADD3, PCDH8, BLZF1, SP7, RERG, KCNQ4, SOX7, TBX2, FRG1, RNF166, RASEF, AP5B1,
GPS1, ASTN1, KCNMB2, PLAA, TMEM210, PROB1, ISM1, KLHL33, MTMR7, ANO1, INHBA, TCF25, PDE3B, GFI1B, GTF3C5, ANKRD39, SNRNP200, GOT1, WASHC3, NEK5, C1orf198, PIGX, NFE2L3, SOX3, ANKRA2,
CLDN18, MIR410, GSPT2, CALM2, CSNK1G3, EYA2, CDIP1, SYCE2, STAT2, PHF5A, CTSZ, SMC1B, CPT1A, NDC1, RPE, SMIM24, CLNS1A, SLC7A9, ERICH1, ST8SIA6, ATP5MC3, ACAD8, ALG12, PAPLN, SEC23B
